Organism: Homo sapiens
Source: ChEA3 tissue library, fibroblast
Content: genes co-expressed with the factor in samples of this tissue

Co-expressed genes (300):
ATXN7L3, TAOK2, ZC3H7B, CDC42BPB, INPPL1, LLGL1, MEGF8, NEURL4, AP2A1, CIC, MINK1, PPP1R9B, TMEM259, RAB11FIP3, U2AF2, EXOC7, STRN4, MLLT6, ADD1, KIFC2, NUMA1, BAG6, ACIN1, CEP170B, GRK2,
C15orf62, SCAF1, MLLT1, GLYR1, ARFGAP1, FLNA, WDTC1, PRRC2A, CLSTN1, UPF1, TRAF7, INTS1, DLG4, SH3GLB2, SMG5, RGP1, ANAPC2, FBXL19, SCRIB, SNRNP70, PPP1R12C, SBF1, PPP6R1, SLC4A2, SUPT5H,
CCAR2, ZSWIM8, SYMPK, ZBTB7B, NACC1, UBTF, NLGN2, EVI5L, FKBP8, PLXNA1, PKD1, GANAB, PIP4K2B, PLXNB2, ARHGEF11, PPP6R2, PLCG1, CNOT12, RABL6, REXO1, MPRIP, SENP3, ADCY6, BTBD2, PCNX3,
NDST1, APH1A, GBF1, PTPA, EIF4G1, BLTP2, MTA1, KMT2B, RAI1, MAPK8IP3, MYO18A, CHD3, ATN1, PI4KA, DNAJB2, NELFB, GNA11, SLC38A10, DGCR2, ZMIZ2, LASP1, CMTR1, CARM1, HIRA, ANKRD52,
KIRREL1, GPR107, RRBP1, AKT1, SPTAN1, CSNK1G2, TNRC18, ZDHHC8, APP, KDM5C, ERF, FZR1, HNRNPUL2-BSCL2, PBX2, EDC4, USF2, ABL1, SUPT6H, TNPO2, TTYH3, NFE2L1, ACTN4, ATRN, WIZ, LDB1,
RPTOR, SLC39A7, MOGS, FAM168B, TNK2, MGRN1, LEMD2, FKBP10, FBRS, WDR6, MYH9, ATXN2L, RNF40, TLE5, TBC1D9B, SBNO2, PRKCSH, CAPN15, EEF2, MAST2, USP20, TBKBP1, ARHGAP23, SYDE1, LONP1,
WDR82, CTIF, PRRC2B, LENG8, ZNF598, CLUH, SEC16A, GDI1, MTA2, PKN1, MYO9B, PHRF1, TFE3, GNB1, SPEG, USP19, BAHD1, DGKZ, PLCB3, MAN2B1, ABCA2, ANXA6, POFUT2, MCM3AP, ISY1-RAB43,
RAPGEF1, NSMF, RP11-958N24.1, GTF3C1, DVL3, PIEZO1, AGPAT3, ZNF865, SLC2A4RG, AP2A2, GPSM1, ORMDL3, TMEM250, ZNF316, SCYL1, EHBP1L1, PIK3R2, PRR12, THRA, RP11-1212A22.1, GALNT2, DAPK3, MFN2, CPSF7, SCAP,
ABR, MAP7D1, MAPKAPK2, GCN1, FSCN1, CLPTM1, CASKIN2, RTEL1-TNFRSF6B, REPIN1, CHPF2, AP3D1, HNRNPUL1, ZNF646, SH2B1, TMEM94, ZBTB22, GIPC1, ACAP3, TRRAP, PTK7, ZBTB12, ARHGEF17, CLASRP, PRKACA, SLC12A4,
CENPB, MRC2, MGAT4B, GNAI2, DNM2, GNB2, CALM3, RAB35, ZBTB4, PLEKHM2, NUCB1, BCL9L, TLN1, BCAR1, RUSF1, PEX5, MIB2, PKD1P1, FLII, CUEDC1, RARA, DLST, SF1, SELENON, KLC2,
SRC, TYK2, LSM14B, ATP2A2, GNAS, ZNF777, RAD23B, ARHGEF25, RAVER1, FAM168A, AGRN, DBN1, SEC61A1, DAB2IP, ARHGEF1, DAG1, STK11, TMEM240, DCTN1, INO80E, LZTS2, CHTF8, GSK3A, MAZ, TMEM63B,
NCKAP5L, LZTR1, MYO1C, RAB5C, DVL1, PSMD3, TOM1L2, CPSF1, RXRB, RPS6KA4, CUL7, PNPLA6, MARK2, PGAP6, LRP5, CLCN7, LAMB2, SPINDOC, FURIN, MED24, MIGA2, EML3, UBXN6, GAK, CNTNAP1

Transcription factor: ZNF512B (zinc finger protein 512B)
